# LSM4

Organism: Homo sapiens
Source: miEAA, miRTarBase mature

microRNAs (32):
hsa-miR-125a-5p hsa-miR-125b-5p hsa-miR-146a-5p hsa-miR-146b-3p hsa-miR-146b-5p hsa-miR-18a-3p hsa-miR-3158-3p hsa-miR-3173-5p hsa-miR-421 hsa-miR-423-3p hsa-miR-4251 hsa-miR-4297 hsa-miR-4319 hsa-miR-4324 hsa-miR-4721 hsa-miR-488-3p hsa-miR-505-3p hsa-miR-532-5p hsa-miR-5581-5p hsa-miR-5586-5p hsa-miR-589-5p hsa-miR-6512-3p hsa-miR-6720-5p hsa-miR-676-5p hsa-miR-6799-3p
hsa-miR-6849-3p hsa-miR-6882-3p hsa-miR-7153-5p hsa-miR-7159-5p hsa-miR-769-5p hsa-miR-7976 hsa-miR-874-3p
